Organism: Homo sapiens
Source: Enrichr library Elsevier Pathway Collection
Set type: genes taking part in a curated pathway
Resource: http://www.transgene.ru/disease-pathways/

Genes (62):
FGR, MAPK1, PTPN9, HCK, SNAP23, PLD2, SYT1, NSF, NCF2, MAP2K2, PDPK1, CXCL8, PLCB1, CAMP, SOS1, STX4, CTSG, CDC42, PIK3CG, RAC2, ARF6, ARRB2, MAPK14, STX6, WAS,
NCF1, CXCR1, LTF, GRB2, MAP3K1, CYBB, ROCK1, FPR1, RAF1, MMP8, PRKCD, CFL1, RHOA, IQGAP1, ELANE, ANXA5, SHC1, VAV1, GNAI2, LAT2, VAMP7, LYN, PRKCA, MPO, NCF4,
ITPR1, LYZ, SYK, BPI, MAP2K6, CYBA, PLD1, RAC1, VAMP2, PRKCZ, PLCG1, PADI4

Gene set: Neutrophil Degranulation via FPR1 Signaling
